# GDP biosynthetic process

Organism: Sus scrofa
Source: Gene Ontology annotations
Aspect: biological process
Evidence codes: IBA biological aspect of ancestor

The chemical reactions and pathways resulting in the formation of GDP, guanosine 5'-diphosphate.

Genes annotated directly (2):
- A0A8W4FKI6: involved in, IBA
- GUK1 (guanylate kinase 1): involved in, IBA

Identifier: GO:0046711
Synonyms: GDP anabolism; GDP biosynthesis; GDP formation; GDP synthesis
Parent terms: is a purine ribonucleotide biosynthetic process; is a purine ribonucleoside diphosphate biosynthetic process; is a GDP metabolic process
